Organism: Dictyostelium discoideum
Source: Gene Ontology annotations
Aspect: biological process
Evidence codes: IMP mutant phenotype

Genes annotated directly (1):
- sglA (S1P lyase): involved in, IMP PMID:15190000

GO term: response to carboplatin
Any process that results in a change in state or activity of a cell or an organism (in terms of movement, secretion, enzyme production, gene expression, etc.) as a result of a carboplatin stimulus.
Identifier: GO:0097328
Parent terms: is a response to chemical
